Compound: raloxifene
Species: Rattus norvegicus
Database: DrugCentral

Targets (6):
- Adra1a (adrenoceptor alpha 1A): pIC50 5.66; gpcr
- Adra1b (adrenoceptor alpha 1B): pKi 5.827; gpcr
- Esr1 (estrogen receptor 1): pKi 9.43; transcription factor
- Esr2 (estrogen receptor 2): pKi 8.56; transcription factor
- Htr1b (5-hydroxytryptamine receptor 1B): pKi 6.073; gpcr
- Pgrmc1 (progesterone receptor membrane component 1): pKi 6.625; membrane receptor
